Thyroid_Eszlinger06_48genes
Homo sapiens, GeneSigDB

TABLE 2. Gene list (Overexpressed in carcinomas)

Tissue: Thyroid
Study organism: Human
Platform: Affymetrix array (custom)
Source paper: PMID 15240595, Table2a1

Genes (47):
RAB27A, SERPINA1, MET, TSC22D1, GABBR2, NRIP1, HPN, SLPI, CYP1B1, SSBP2, FN1, SDC4, ERBB3, AHR, TIMP1, CTSC, CITED1, TGFA, KRT19, DUSP4, CXCL2, ADM, PROS1, LRP4, TNC,
PLXNC1, SOX4, KCNN4, QPCT, PSD3, LGALS3, HLA-DQB1, COL8A1, MFGE8, PRSS23, RYR1, DPYD, TYRO3, NELL2, CTSH, DMD, CHST2, EPS8, DUSP5, ST3GAL5, TACSTD2, ANXA1
